Transcription factor: ZSCAN31 (zinc finger and SCAN domain containing 31)
Species: Homo sapiens
Database: TFLink, small- and large-scale evidence

Targets (821):
CES2, ELOC, EMG1, SLC24A1, NPPC, PPIL4, HIBCH, LNPEP, ZNF709, TDP2, TMEM186, KLRG2, TMEM222, UBE2D2, SNAP47, PTPN9, MRPL30, NME2, ZBED6, ANKRD18B, EXD3, ADPRS, APIP, RBM45, TBC1D19,
WDR37, NIPBL, EID2B, CUL5, ETV6, PRKCSH, GTPBP3, CSK, ARHGEF25, TXNDC9, GABRB1, PLCD3, CSNK1E, TECR, UCKL1, TM2D1, ZER1, COPZ1, DENR, LRFN2, TNFRSF19, PPP2CA, NUF2, EHD3, GGT1,
ZAR1L, CHD9, BMF, CENPP, BMAL2, ANKFY1, MRPL9, HOMEZ, TSNAX-DISC1, TLL2, DDHD2, ZNF529, NOXA1, BRD8, MAP3K21, MRPS23, POU2F2, MARVELD2, GNPAT, ADGRV1, POLR2I, MITD1, TMEM116, SPHK1, YIPF2,
B9D1, CREB3, RUSF1, MRPL27, EIF4E2, NDUFC2-KCTD14, FBXO5, RGS5, SLC27A3, ACTN4, MKRN2, POLR3B, BRF2, PHKG2, INTS14, KLHL27, CLPB, IER5, ADAM17, TAS1R1, MRPS2, YBEY, ZNF107, SRSF11, MRPS34,
RPS19BP1, ELL3, S100A13, ELP3, H2BC26, RNASEH2C, NMNAT1, ZNF382, ARPIN-AP3S2, KLHL42, ANKRD42, CLTB, ASNS, LRRC40, HDAC5, BPTF, RFNG, FAAP24, TMEM14A, NHSL1, INCA1, H2BC5, HEATR5A, EGFLAM, SPATA20,
ZNF511, COPS2, C10orf143, TATDN2, PEX13, ZFP62, CMTM3, NDUFV3, GPR108, GNL3L, ERP29, DNAJB1, FAM47E, ZSCAN31, PTPN20, RAB11A, HILPDA, PDXDC1, DNAI4, FBXW4, RSRC1, ZDHHC4, MRPL44, BRCA2, ZSCAN25,
TZMP1, R3HCC1, MCFD2, PAXBP1, NDUFS3, TBCB, SUOX, PSME3, FBXO27, LZIC, PRRG2, WTAP, SYNGR2, CCDC38, CYSRT1, CALM3, ZNF829, MRS2, RHOT2, CDC123, SMAD5, ZNF792, ZNF461, IPO4, KLHL20,
SRRM2, FBXO4, PNRC1, GINS3, TRAPPC3, H3-3A, EIF4A2, MRPL19, NT5C, SRP68, NUP107, VGLL4, CKS2, CCNC, PGAM5, AARSD1, ITPR2, LRP6, ITGA2, VPS51, ZMAT3, ZNF195, ANKRD7, EXOSC9, CDKL2,
MTERF2, MNAT1, PAAT, PPP6R2, DSTYK, UBXN2A, TRMT61B, MFSD11, USP44, CALM2, DUS1L, TNRC6A, HUNK, DALRD3, VPS33B, TMEM147, ATR, PRR3, BANP, LZTS2, FGF9, HNRNPA0, MYOCD, NSL1, PHPT1,
CCDC59, ZNF155, YTHDF2, ZC3H11A, MEMO1, GTF2H2C, CYREN, NME1, ZNF564, PIP5K1B, ERI2, NMRAL1, GIN1, SNX24, CADM1, C15orf40, CLK3, ZNF689, HSPA4, ASAH2B, SLC35E1, TIPE1, TRDMT1, TSLIG3B, SNRNP25,
FGFBP3, USP14, CES3, CDIPT, ZNF511-PRAP1, PSMA6, DPYSL3, RHOB, NAPG, SUSD4, CAPNS1, VPS25, TMED4, PEX14, HADH, OVCA2, ZMPSTE24, INTS12, DLD, REXO4, DNA2, C19orf12, TMED2, GPAM, PPP1R12B,
ANO8, HIGD2B, C17orf75, CARMIL1, TVP23B, RNF115, ZNF420, METTL6, SLC50A1, USHBP1, NBPF1, MRPL40, MTR, MTF1, CAPN14, TLCD2, COPS7B, C8orf88, PAK2, VPS52, SUB1, DNAH2, ZNF721, ZNF790, ZNF223,
SAR1B, LTBP4, STRA6, CSTF2T, PDXK, PHB1, HERC3, GOLM2, GALK2, ZNF566, ATOSA, NUP160, MIPEP, KIF23, PDE11A, PIERCE1, CFAP298, DCAF6, CSRNP2, MRPL1, RBBP5, CAST, COASY, ETNK1, MBOAT1,
ZNF428, GSTCD, ZNF793, TATDN3, DPY19L4, PHAX, E2F4, ZC3H10, STN1, RBFOX3, ARHGDIA, CFAP298-TCP10L, THAP10, HEBP1, CSNK2A1, ALKBH3, KCNS3, METTL25, PCLAF, IMP3, EFCAB7, SLC39A7, MFSD6, GATAD1, BBS4,
VPS13B, MCC, POLR3C, PFKM, ADAP2, RRP15, COPRS, MKX, RPS18, ADRM1, ZC3H15, LSR, ZNF527, KCTD7, ADD3, AIRIM, GPHRA, CFAP20DC, AMACR, SUMO1, RHBDF1, TMEM242, ARMC2, PRKAA1, ITGA3,
ZNF398, MOB4, CHD2, EIF5B, ISG20, IMMT, CCND2, IMPACT, DAZAP1, BECN1, SF3A3, EMC8, RPL27, ZNF780A, ORC3, CCNT1, PSTK, COA6, VPS26C, POLG, RBPMS, PHB2, ATAD2B, ITGB3BP, TIGD1,
ZNF334, LIN9, RPS7, CHD3, ZNF783, BTF3L4, ZSCAN18, RNF144B, CPSF4, ARRDC3, ZKSCAN2, EEFSEC, INO80C, PCBD2, PGGT1B, GMNN, PDE4A, ZNF146, SNX17, ZNF180, EEF1A1, MPPED2, POLR3K, CCAR2, DMAP1,
PGM3, ABCA3, ENPP4, SATB2, PIERCE2, UBXN1, EIF1, PKN2, OAZ3, LGALS1, ARHGAP45, ZNF490, MRPL21, CIAO2B, WDR11, MTMR9, IFT54, PTDSS2, TTC4, SAMD11, CCPG1, MAST4, TRIP4, ME2, C12orf76,
ZNF260, SMIM8, MCRS1, SDHAF3, AFF4, DNAJC25-GNG10, TACO1, IFT56, RCAN1, ZNF565, DNAJC25, NUBPL, UGCG, WDR24, PROCA1, CNPY3, PTGS2, TBCE, CCDC87, NRSN2, TRMU, METTL15, DYNC2I1, KAT6A, SCAND3,
CZIB, EAF1, TAF1D, TMEM209, GXYLT1, ENTREP3, VANGL2, GGA1, KIF20A, KIF1C, MAP2K5, ARPIN, FSTL3, AP3B1, FOXN2, PURA, SLTM, RTKN2, EME1, ERVK3-1, COMMD9, RNPEP, SFR1, PRDX2, ZNF568,
USP30, MED23, TOR1AIP1, DRG2, MBNL1, ZNF302, CCDC30, RPL37, TUBA1A, G6PD, RAB40A, ERRFI1, COMMD4, USP33, JMJD4, PRSS27, SLC44A1, BCAP29, IDI1, GLIS2, ZNF487, HERPUD1, KCTD5, BACH2, RAB23,
DAPK3, ANGEL1, PLPP6, HINT3, PTCD1, SOD2, MYG1, ENHO, PPP6R1, FZD2, SEC11A, CALM1, ARMH3, ZBTB45, TIMM29, PEX16, C18orf32, PDLIM5, TMEM79, NDUFC2, SRSF5, MYO10, SKP2, DPP9, C18orf54,
ASH1L, MYO9A, GRK4, SOCS2, PFKFB3, ENPP3, MAP7D1, LRRC49, REXO5, DOC2A, TUBGCP3, CDK5RAP1, DNAH14, CBLN3, MPC2, NDUFA11, UBE2I, ESYT1, TTBK1, MRPL58, KHNYN, ELAC1, PPIL3, NUDT5, PDCD5,
CMKLR1, SPEN, SGK1, FBXO22, S100A1, NCSTN, HDAC2, TXNDC12, TMEM106C, HOXC4, TARS2, KBTBD4, CFAP74, RPS4X, TRIM8, SLC25A10, SLC5A6, SCAF4, TRAM2, SLC25A13, FEM1B, NCOA4, AKT3, ZDHHC17, DDX55,
PEMT, MLEC, MCRIP2, GNAI3, COPA, SESN2, ZNF284, DCTN2, MDN1, FANCD2, ZNF263, CUL7, RBM48, PAFAH1B3, TOLLIP, TIMM13, KCNJ2, NCDN, MCM3AP, ZMYM1, TMEM50B, NAPEPLD, RMDN3, MED25, WRAP73,
STARD10, GRB2, EFCAB10, SIRT5, UBIAD1, VCF2, ABR, SNRPB, VANGL1, ATRAID, GFRA1, ADAT2, CAMLG, NR1H2, TMEM42, SLC27A5, GPD1L, CCDC77, TAF12, VTA1, BZW2, TLN1, RWDD2A, NUDT19, RNF122,
NFYC, GABARAPL2, AURKAIP1, MTOR, ZNF607, ATF7IP2, TANC1, KCTD13, STXBP5, FAM133B, NDUFS7, STX6, PUS10, ODAD3, GNL1, CLN3, NUDT1, RPIA, MAN2C1, EME2, RTTN, SNRPD1, LATS1, RALA, STK11,
OSBPL8, TACC2, AGAP3, LBX1, SUPT5H, RCAN2, EIF2B4, PDCD2L, NOSIP, LYRM7, LUZP1, MRPS31, PDE6D, WDR38, MANSC1, GIPC1, MAPK14, PNRC2, SRSF2, LMBRD2, TSNAX, HMGN1, TTC23L, RERE, USPL1,
NABP2, HNRNPL, DENND4A, FUZ, SNRNP200, PPAN, MED18, KDM1A, PAM16, PIGG, SLX9, CLTC, RFX2, HMOX2, RAI14, EXOSC3, ZNF383, UBR3, ACOT13, AMDHD1, ZNF747, CHST8, PMAIP1, EXOSC6, SMARCC1,
ZNF425, SPTBN1, CDKN2C, NIF3L1, C2CD2L, PPP1R12C, GOLPH3L, CCDC69, STARD6, ERMP1, SMG5, KLHDC9, VPS36, HTR5A, DNM1L, SLU7, THAP1, WDR90, TEFM, CCS, COX4I1, NSMCE4A, TUBA1C, SORBS2, HMGB1,
ZNF544, ARID1A, KIAA0319L, PPIP5K2, NRP2, WSCD1, CIC, NT5DC3, CDC7, NOL8, LARP6, FSAF1, SURF6, RABEPK, TMEM101, SLC25A48, PRPF40B, RARA, PTTG1, SPOPL, KDM5A, MAST2, MTFR1, EDEM2, GBA1,
STARD3, PEX3, GAP43, CDK2AP2, BAG3, SCNN1G, USP31, ACBD6, LLGL2, SFT2D3, PIN4, ACSF2, DPAGT1, IQGAP2, MANEAL, EIF3A, FBXW11, PMM2, TSLIG3C, NSFL1C, NOL9, HEATR1, DYNLT2, IGHMBP2, MRM2,
ZNF460, NOP16, NDUFAB1, SETD5, CABLES2, CBX5, HIRA, ARAP1, RPL13A, ERMARD, EIF2D, NOP14, MEAK7, CAPN2, ZNF791, MTF2, BBS10, RARS2, ANKMY2, STX18, USP22
